Organism: Homo sapiens
Source: miEAA, NPInter mature

microRNAs (1):
- hsa-miR-409-5p

microRNA set: VN1R82P
